FKBP1B
Homo sapiens, miEAA, miRTarBase mature

microRNAs (4):
hsa-miR-24-3p, hsa-miR-26b-5p, hsa-miR-34a-5p, hsa-miR-375-3p
